RO0317257-000
Homo sapiens, Probes & Drugs

Targets (5):
- GRK2 (G protein-coupled receptor kinase 2): inhibitor; biochemical pActivity 5.74
- GSK3A (glycogen synthase kinase 3 alpha): inhibitor; biochemical pActivity 6.28
- MYLK3 (myosin light chain kinase 3): inhibitor; biochemical pActivity 5.88
- PRKCB (protein kinase C beta): biochemical pActivity 4.4
- PRKCG (protein kinase C gamma): biochemical pActivity 4.4
